# muscle cell of abdominal 5 dorsal transverse muscle 1

Organism: Drosophila melanogaster
Source: FlyBase phenotype annotations (phenotypic class, or the anatomical structure affected)

Any muscle cell (FBbt:00005074) that is part of some abdominal 5 dorsal transverse muscle 1 (FBbt:00058661).

Genes whose perturbation gives this phenotype (2):
- tin (tinman): tin<346> PMID:9621427
- insc (inscuteable): insc<P8> PMID:7615665

Identifier: FBbt:00000854
Synonyms: A5 DT1 cell
Parent terms: is a muscle cell of A1-7 dorsal transverse muscle 1; is a abdominal 5 transverse muscle cell; part of abdominal 5 dorsal transverse muscle 1
